# plasma lipoprotein particle assembly

Organism: Mus musculus
Source: Gene Ontology annotations
Aspect: biological process
Evidence codes: IEA electronic annotation; ISO sequence orthology; ISS sequence or structural similarity

The non-covalent aggregation and arrangement of proteins and lipids to form a plasma lipoprotein particle.

Genes annotated directly (1):
- Mttp (microsomal triglyceride transfer protein): involved in, ISS; IEA; ISO

Further genes annotated to more specific terms (25):
- Abca1 (ATP-binding cassette, sub-family A member 1)
- Abca7 (ATP-binding cassette, sub-family A member 7)
- Acsl3 (acyl-CoA synthetase long-chain family member 3)
- Apoa1 (apolipoprotein A-I)
- Apoa2 (apolipoprotein A-II)
- Apoa4 (apolipoprotein A-IV)
- Apob (apolipoprotein B)
- Apoe (apolipoprotein E)
- Apom (apolipoprotein M)
- Arf1 (ARF GTPase 1)
- Cd36 (CD36 molecule)
- Ces1d (carboxylesterase 1D)
- Ces1g (carboxylesterase 1G)
- Cideb (cell death-inducing DNA fragmentation factor, alpha subunit-like effector B)
- Dgat1 (diacylglycerol O-acyltransferase 1)
- Fabp1 (fatty acid binding protein 1, liver)
- Fabp2 (fatty acid binding protein 2, intestinal)
- Fech (ferrochelatase)
- Lpcat3 (lysophosphatidylcholine acyltransferase 3)
- Mfsd2a (MFSD2 lysolipid transporter A, lysophospholipid)
- Plagl2 (pleiomorphic adenoma gene-like 2)
- Ppia (peptidylprolyl isomerase A)
- Soat1 (sterol O-acyltransferase 1)
- Soat2 (sterol O-acyltransferase 2)
- Vamp7 (vesicle-associated membrane protein 7)

Identifier: GO:0034377
Parent terms: is a protein-lipid complex assembly; is a plasma lipoprotein particle organization; part of regulation of plasma lipoprotein particle levels
Child terms with annotated genes: chylomicron assembly (10); very-low-density lipoprotein particle assembly (11); high-density lipoprotein particle assembly (6)
